GO term: N-acetylgalactosamine-6-sulfatase activity
Species: Xenopus laevis
Database: Gene Ontology annotations
Description: Catalysis of the hydrolysis of the 6-sulfate groups of the N-acetyl-D-galactosamine 6-sulfate units of chondroitin sulfate and of the D-galactose 6-sulfate units of keratan sulfate.
Identifier: GO:0043890
Synonyms: acetylgalactosamine 6-sulfatase activity; galactose-6-sulfate sulfatase activity; N-acetyl-D-galactosamine-6-sulfate 6-sulfohydrolase activity; N-acetylgalactosamine 6-sulfatase activity; N-acetylgalactosamine-6-sulfate sulfatase activity
Parent terms: is a sulfuric ester hydrolase activity
Aspect: molecular function
Evidence codes: IEA electronic annotation

Genes annotated directly (1):
- galns.L (galactosamine (N-acetyl)-6-sulfatase L homeolog): enables, IEA
